Organism: Schizosaccharomyces pombe
Source: Gene Ontology annotations
Aspect: biological process
Evidence codes: EXP inferred from experiment; IBA biological aspect of ancestor; IDA direct assay; IEA electronic annotation; IMP mutant phenotype

Genes annotated directly (8):
- lys12 (homoisocitrate dehydrogenase Lys12): involved in, IMP PMID:17622533; IMP PMID:20537132; IBA
- lys9 (saccharopine dehydrogenase): involved in, IMP PMID:20537132; IBA
- lys2 (homoaconitate hydratase Lys2): involved in, IMP PMID:16491385; IMP PMID:17622533; IMP PMID:3142867; IEA
- lys3 (saccharopine dehydrogenase Lys3): involved in, IMP PMID:17622533; IMP PMID:3142867; IEA; IBA
- lys1 (aminoadipate-semialdehyde dehydrogenase): involved in, IDA PMID:15546125; IMP PMID:16491385; IMP PMID:3142867; IMP PMID:8350245; 3 more
- lys4 (homocitrate synthase): involved in, IMP PMID:16299000; IMP PMID:17622533; IDA PMID:19776021; EXP PMID:20089861; 3 more
- hom2 (aspartate semialdehyde dehydrogenase): involved in, IEA
- lys7 (alpha-aminoadipate reductase phosphopantetheinyl transferase Lys7): involved in, IDA PMID:12127488; IDA PMID:15546125; IMP PMID:3142867; IBA

GO term: L-lysine biosynthetic process
The chemical reactions and pathways resulting in the formation of L-lysine, 2,6-diaminohexanoic acid.
Identifier: GO:0009085
Synonyms: lysine anabolism; lysine biosynthesis; lysine formation; lysine synthesis
Parent terms: is a aspartate family amino acid biosynthetic process
